Organism: Homo sapiens
Source: MSigDB 2026.2.Hs, GO biological process

Members (12):
- CD38 (CD38 molecule)
- NAMPT (nicotinamide phosphoribosyltransferase)
- NAXD (NAD(P)HX dehydratase)
- NMRK1 (nicotinamide riboside kinase 1)
- NMRK2 (nicotinamide riboside kinase 2)
- NNMT (nicotinamide N-methyltransferase)
- NUDT12 (nudix hydrolase 12)
- PARP10 (poly(ADP-ribose) polymerase family member 10)
- PARP16 (poly(ADP-ribose) polymerase family member 16)
- PARP9 (poly(ADP-ribose) polymerase family member 9)
- SLC25A51 (solute carrier family 25 member 51)
- SLC5A8 (solute carrier family 5 member 8)

Gene set: GOBP_NICOTINATE_METABOLIC_PROCESS
nicotinate metabolic process
Exact source: GO:1901847
